# raptor

Organism: Homo sapiens
Source: Harmonizome dataset GeneRIF Biological Term Annotations
Set type: biological term
Association: gene-biological term associations from literature-supported statements describing functions of genes
Measurement: association by literature curation

Genes (28):
- A2M (alpha-2-macroglobulin)
- AKT1 (AKT serine/threonine kinase 1)
- CDK1 (cyclin dependent kinase 1)
- CILK1 (ciliogenesis associated kinase 1)
- CUL4B (cullin 4B)
- DDB1 (damage specific DNA binding protein 1)
- DEPTOR (DEP domain containing MTOR interacting protein)
- EIF4EBP1 (eukaryotic translation initiation factor 4E binding protein 1)
- HSPA5 (heat shock protein family A (Hsp70) member 5)
- IFNG (interferon gamma)
- INS (insulin)
- IRS1 (insulin receptor substrate 1)
- MAPK1 (mitogen-activated protein kinase 1)
- MAPK3 (mitogen-activated protein kinase 3)
- MAPK8 (mitogen-activated protein kinase 8)
- MTOR (mechanistic target of rapamycin kinase)
- NAT9 (N-acetyltransferase 9)
- NHERF1 (NHERF family PDZ scaffold protein 1)
- PDK1 (pyruvate dehydrogenase kinase 1)
- PRR5 (proline rich 5)
- PRR5L (proline rich 5 like)
- RICTOR (RPTOR independent companion of MTOR complex 2)
- RPS6KA1 (ribosomal protein S6 kinase A1)
- RPS6KA3 (ribosomal protein S6 kinase A3)
- RPTOR (regulatory associated protein of MTOR complex 1)
- SGK1 (serum/glucocorticoid regulated kinase 1)
- SPAG5 (sperm associated antigen 5)
- ULK1 (unc-51 like autophagy activating kinase 1)
